# hyp2

Organism: Caenorhabditis elegans
Source: Alliance of Genome Resources curated wild-type expression

Cylindrical hypodermal syncytium in head

Genes expressed here (38):
- vha-17 (V-type proton ATPase subunit e): (Nematoda Life Stage, immunohistochemistry) PMID:15866168
- smf-3 (NRAMP-like transporter smf-3): (Nematoda Life Stage, in situ reporter) PMID:19924247
- mir-238 (ncRNA): (Nematoda Life Stage, in situ reporter) PMID:18981266
- mir-241 (ncRNA): (Nematoda Life Stage, in situ reporter) PMID:18981266
- lin-4 (ncRNA): (Nematoda Life Stage, in situ reporter) PMID:18981266
- mir-46 (ncRNA): (Nematoda Life Stage, in situ reporter) PMID:18981266
- nas-37 (Zinc metalloproteinase nas-37): (Nematoda Life Stage, in situ reporter) PMID:15255192
- cki-1 (Cyclin-dependent kinase inhibitor 1): (Nematoda Life Stage, in situ reporter) PMID:17251264
- mir-53 (ncRNA): (Nematoda Life Stage, in situ reporter) PMID:18981266
- mir-47 (ncRNA): (Nematoda Life Stage, in situ reporter) PMID:18981266
- mir-41 (ncRNA): (Nematoda Life Stage, in situ reporter) PMID:18981266
- mlt-10 (Molting protein mlt-10): (Nematoda Life Stage, in situ reporter) PMID:16122351; (Nematoda Life Stage, in situ reporter) PMID:20335506
- lin-29 (C2H2-type domain-containing protein;Zinc finger transcription factor lin-29): (Nematoda Life Stage, immunohistochemistry) PMID:8756296
- mir-788 (ncRNA): (Nematoda Life Stage, in situ reporter) PMID:18981266
- qua-1 (Protein qua-1): (Nematoda Life Stage, in situ reporter) PMID:16502424; (Nematoda Life Stage, in situ reporter) PMID:16122351
- mir-42 (ncRNA): (Nematoda Life Stage, in situ reporter) PMID:18981266
- mir-44 (ncRNA): (Nematoda Life Stage, in situ reporter) PMID:18981266
- mir-79 (ncRNA): (Nematoda Life Stage, in situ reporter) PMID:18981266
- pnc-1 (nicotinamidase): (Nematoda Life Stage, in situ reporter) PMID:24753121
- srp-2 (Serpin domain-containing protein): (Nematoda Life Stage, in situ reporter) PMID:14739286
- btbd-10 (BTB domain-containing protein): (Nematoda Life Stage, in situ reporter) PMID:11997343
- mlt-8 (uncharacterized protein): (Nematoda Life Stage, in situ reporter) PMID:16122351
- mir-84 (ncRNA): (Nematoda Life Stage, in situ reporter) PMID:18981266
- mir-785 (ncRNA): (Nematoda Life Stage, in situ reporter) PMID:18981266
- sur-5 (Acetoacetyl-CoA synthetase): (Nematoda Life Stage, in situ reporter) PMID:9671465
- mir-235 (ncRNA): (Nematoda Life Stage, in situ reporter) PMID:18981266
- mir-35 (ncRNA): (Nematoda Life Stage, in situ reporter) PMID:18981266
- let-7 (ncRNA): (Nematoda Life Stage, in situ reporter) PMID:18981266
- cdc-42 (Cell division control protein 42 homolog): (Nematoda Life Stage, in situ reporter) PMID:29608564
- mir-237 (ncRNA): (Nematoda Life Stage, in situ reporter) PMID:18981266
- nas-36 (Zinc metalloproteinase nas-36): (Nematoda Life Stage, in situ reporter) PMID:15255192
- clh-1 (CBS domain-containing protein): (Nematoda Life Stage, in situ reporter) PMID:11078724
- rncs-1 (ncRNA): (Nematoda Life Stage, in situ reporter) PMID:18723671
- mir-230 (ncRNA): (Nematoda Life Stage, in situ reporter) PMID:18981266
- mir-71 (ncRNA): (Nematoda Life Stage, in situ reporter) PMID:18981266
- efn-2 (Ephrin RBD domain-containing protein): (Nematoda Life Stage, in situ reporter) PMID:23979582
- hpl-1 (Chromobox protein homolog hpl-1): (Nematoda Life Stage, in situ reporter) PMID:16905130
- mir-359 (ncRNA): (Nematoda Life Stage, in situ reporter) PMID:18981266

Identifier: WBbt:0004692
Parent terms: is a hypodermal cell; is a syncytium; part of anterior hypodermis
